CD8+ T cell, Bone marrow, Small Cell Lung Cancer
Homo sapiens, CellMarker 2.0

Cell Ontology: CL:0000625
Papers: Signatures of plasticity, metastasis, and immunosuppression in an atlas of human small cell lung cancer. Cancer cell 2021 (PMID 34653364)
Tissue: Bone marrow
Condition: Small Cell Lung Cancer

Marker genes (1):
- PLCG2 (phospholipase C gamma 2): experiment (PMID 34653364)
